Organism: Mus musculus
Source: Mouse Genome Informatics, Mammalian Phenotype annotations of single-gene genotypes

Genes whose perturbation gives this phenotype (3):
- Nos2 (nitric oxide synthase 2, inducible): Nos2<tm1Lau>/Nos2<tm1Lau> PMID:11509452
- Bbc3 (BCL2 binding component 3): Bbc3<tm1Gpz>/Bbc3<tm1Gpz> PMID:16399862
- Trpv1 (transient receptor potential cation channel, subfamily V, member 1): Trpv1<tm1Jul>/Trpv1<tm1Jul> PMID:16314376

Phenotype: increased left ventricle developed pressure
increase in the difference between left ventricular systolic and diastolic pressures
Identifier: MP:0003823
Synonyms: increased left ventricular developed pressure; increased LVDP
Parent terms: is a abnormal heart left ventricle pressure
